glucuronosyl-N-acetylglucosaminyl-proteoglycan 4-alpha-N-acetylglucosaminyltransferase activity
Danio rerio, Gene Ontology annotations

Catalysis of the reaction: 3-O-{[(1->4)-beta-D-GlcA-(1->4)-alpha-D-GlcNAc](n)-(1->4)-beta-D-GlcA-(1->3)-beta-D-Gal-(1->3)-beta-D-Gal-(1->4)-beta-D-Xyl}-L-seryl-[protein] + UDP-N-acetyl-alpha-D-glucosamine = 3-O-{alpha-D-GlcNAc-[(1->4)-beta-D-GlcA-(1->4)-alpha-D-GlcNAc](n)-(1->4)-beta-D-GlcA-(1->3)-beta-D-Gal-(1->3)-beta-D-Gal-(1->4)-beta-D-Xyl}-L-seryl-[protein] + H+ + UDP.

Identifier: GO:0050508
Synonyms: glucuronosyl-N-acetylglucosaminyl-proteoglycan 4-a-N-acetylglucosaminyltransferase activity
Parent terms: is a acetylglucosaminyltransferase activity
Aspect: molecular function
Evidence codes: IEA electronic annotation; ISS sequence or structural similarity

Genes annotated directly (4):
- ext1a (exostosin glycosyltransferase 1a): enables, IEA; ISS
- ext1b (exostosin glycosyltransferase 1b): enables, IEA; ISS
- ext1c (exostoses (multiple) 1c): enables, IEA; ISS
- ext2 (exostosin glycosyltransferase 2): enables, IEA
